Relations of Homo sapiens CD53 in curated interaction databases, through Pathway Commons

CD53 interacts with AIG1 (IntAct/BioGRID) [PMID 32296183]; ALG14 (BioGRID) [PMID 33961781]; APOD (IntAct/BioGRID) [PMID 32296183]; ARL13B (IntAct/BioGRID) [PMID 32296183]; ASGR2 (IntAct/BioGRID) [PMID 32296183]; ATP6V0C (IntAct/BioGRID) [PMID 32296183]; BCL2L13 (IntAct/BioGRID) [PMID 32296183]; BIK (IntAct/BioGRID) [PMID 32296183]; BTN2A2 (IntAct/BioGRID) [PMID 32296183]; C1QL4 (IntAct/BioGRID) [PMID 32296183]; CCDC81 (IntAct) [PMID 21930792]; CD2 (BioGRID/HPRD) [PMID 1346273]; CD302 (IntAct/BioGRID) [PMID 32296183]; CD37 (IntAct/BioGRID) [PMID 32296183]; CD4 (HPRD) [PMID 7539755]; CD81 (BioGRID/HPRD) [PMID 8816400, 9862348]; CD82 (BioGRID/HPRD) [PMID 8816400, 9862348]; CD9 (BioGRID/HPRD) [PMID 11959120]; CLCN7 (IntAct/BioGRID) [PMID 32296183]; CLDN19 (IntAct/BioGRID) [PMID 32296183]; CLDN7 (IntAct/BioGRID) [PMID 32296183]; CLEC7A (IntAct/BioGRID) [PMID 32296183]; CNIH1 (IntAct/BioGRID) [PMID 32296183]; CNIH2 (IntAct/BioGRID) [PMID 32296183]; COL4A5 (IntAct/BioGRID) [PMID 32296183].
CD53 interacts with CREB3L1 (IntAct/BioGRID) [PMID 32296183]; CTXN3 (IntAct/BioGRID) [PMID 32296183]; CXCL16 (BioGRID) [PMID 32296183]; CYBC1 (IntAct/BioGRID) [PMID 32296183]; DNAJC19 (BioGRID) [PMID 33961781]; ECE2 (IntAct/BioGRID) [PMID 32296183]; EEF1AKMT4 (BioGRID) [PMID 32296183]; EEF1AKMT4-ECE2 (BioGRID) [PMID 32296183]; EFNA5 (IntAct/BioGRID) [PMID 32296183]; EMP1 (IntAct/BioGRID) [PMID 32296183]; ERG28 (IntAct/BioGRID) [PMID 32296183]; FAM171A2 (BioGRID) [PMID 33961781]; FAM209A (IntAct/BioGRID) [PMID 32296183]; FAM210B (BioGRID) [PMID 33961781]; GET1 (IntAct/BioGRID) [PMID 32296183]; GGT1 (BioGRID/HPRD) [PMID 9862348]; GIMAP5 (IntAct/BioGRID) [PMID 32296183]; GJA8 (IntAct/BioGRID) [PMID 32296183]; GPR108 (IntAct/BioGRID) [PMID 32296183]; GPR152 (IntAct/BioGRID) [PMID 32296183]; GPX8 (IntAct/BioGRID) [PMID 32296183]; HLA-A (HPRD) [PMID 8816400]; IFITM3 (IntAct/BioGRID) [PMID 32296183]; IGFBP5 (IntAct/BioGRID) [PMID 32296183]; IL2 (HPRD) [PMID 7963560].
CD53 interacts with IL4 (HPRD) [PMID 7963560]; ITGA4 (HPRD) [PMID 8757325]; ITGB1 (HPRD) [PMID 8757325]; KDSR (BioGRID) [PMID 33961781]; KIR2DS2 (BioGRID) [PMID 32296183]; KIR3DL3 (IntAct/BioGRID) [PMID 32296183]; LAT (IntAct/BioGRID) [PMID 32296183]; LHFPL5 (IntAct/BioGRID) [PMID 32296183]; LPAR3 (IntAct/BioGRID) [PMID 32296183]; LSMEM1 (IntAct/BioGRID) [PMID 32296183]; MAL (IntAct/BioGRID) [PMID 32296183]; MFSD8 (BioGRID) [PMID 33961781]; MS4A1 (HPRD) [PMID 8816400]; MS4A3 (IntAct/BioGRID) [PMID 32296183]; MUC1 (IntAct/BioGRID) [PMID 32296183]; NKG7 (IntAct/BioGRID) [PMID 32296183]; PAM16 (BioGRID) [PMID 33961781]; PLN (IntAct/BioGRID) [PMID 32296183]; PLP2 (IntAct/BioGRID) [PMID 32296183]; PMP22 (IntAct/BioGRID) [PMID 32296183]; PRKCA (BioGRID) [PMID 11325968]; PSCA (BioGRID) [PMID 32296183]; RAP1A (BioGRID) [PMID 33961781]; RETREG3 (BioGRID) [PMID 33961781]; RPRM (IntAct/BioGRID) [PMID 32296183].
CD53 interacts with SAR1A (IntAct/BioGRID) [PMID 32296183]; SCIMP (IntAct) [PMID 21930792]; SERTM1 (IntAct/BioGRID) [PMID 32296183]; SLC35A1 (IntAct/BioGRID) [PMID 32296183]; SLC7A14 (IntAct/BioGRID) [PMID 32296183]; SMAGP (IntAct/BioGRID) [PMID 32296183]; SMIM3 (IntAct/BioGRID) [PMID 32296183]; SNORC (IntAct/BioGRID) [PMID 32296183]; SRPK2 (IntAct) [PMID 23602568]; ST6GAL2 (IntAct/BioGRID) [PMID 32296183]; STRIT1 (IntAct) [PMID 32296183]; STX2 (IntAct/BioGRID) [PMID 32296183]; TGOLN2 (BioGRID) [PMID 33961781]; TMEM128 (IntAct/BioGRID) [PMID 32296183]; TMEM140 (IntAct/BioGRID) [PMID 32296183]; TMEM186 (BioGRID) [PMID 33961781]; TMEM218 (IntAct/BioGRID) [PMID 32296183]; TMEM229B (IntAct/BioGRID) [PMID 32296183]; TMEM237 (IntAct/BioGRID) [PMID 32296183]; TMEM60 (IntAct/BioGRID) [PMID 32296183]; TMEM68 (BioGRID) [PMID 33961781]; TMEM86B (IntAct/BioGRID) [PMID 32296183]; TMEM97 (IntAct/BioGRID) [PMID 32296183]; TRAM1L1 (IntAct/BioGRID) [PMID 32296183]; TRARG1 (BioGRID) [PMID 32296183].
CD53 interacts with TSPO2 (IntAct/BioGRID) [PMID 32296183]; TYW1 (BioGRID) [PMID 33961781]; UBIAD1 (IntAct/BioGRID) [PMID 32296183]; UPK1B (IntAct/BioGRID) [PMID 32296183]; VAMP3 (BioGRID) [PMID 33961781]; VAMP5 (IntAct/BioGRID) [PMID 32296183]; VSTM1 (IntAct/BioGRID) [PMID 32296183].
CD53 is in a complex with ITGA4 (CORUM) [PMID 8757325]; ITGB1 (CORUM) [PMID 8757325].